GO term: D-ribose metabolic process
Species: Schizosaccharomyces pombe
Database: Gene Ontology annotations
Description: The chemical reactions and pathways involving D-ribose (ribo-pentose). As beta-D-ribofuranose, D-ribose forms the glycose group of all ribonucleosides, ribonucleotides and ribonucleic acids, and also of ribose phosphates, various glycosides, some coenzymes and some forms of vitamin B12.
Identifier: GO:0006014
Synonyms: D-ribose metabolism
Parent terms: is a pentose metabolic process
Child terms with annotated genes: D-ribose catabolic process (1)
Aspect: biological process
Evidence codes: IBA biological aspect of ancestor; IEA electronic annotation

Genes annotated directly (2):
- rbk1 (ribokinase): involved in, IEA
- rki1 (ribose 5-phosphate isomerase): involved in, IBA
